DNA recombinase assembly
Canis lupus familiaris, Gene Ontology annotations

The aggregation, arrangement and bonding together of strand exchange proteins (recombinases) into higher order oligomers on single-stranded DNA.

Identifier: GO:0000730
Synonyms: Rad51 nucleoprotein filament formation
Parent terms: is a protein-DNA complex assembly; is a DNA repair complex assembly; part of double-strand break repair via synthesis-dependent strand annealing
Child terms with annotated genes: meiotic DNA recombinase assembly (1)
Aspect: biological process
Evidence codes: IBA biological aspect of ancestor; IEA electronic annotation

Genes annotated directly (4):
- DMC1 (DNA meiotic recombinase 1): involved in, IBA; IEA
- RAD51 (RAD51 recombinase): involved in, IBA; IEA
- RAD52 (RAD52 homolog, DNA repair protein): involved in, IEA
- ZSWIM7 (zinc finger SWIM-type containing 7): involved in, IEA

Further genes annotated to more specific terms (1):
RAD51C
